Organism: Homo sapiens
Source: DisGeNET, all sources
Class: Pathologic Function

Score 0.1 to 0.3 (8):
CSHL1 NR5A1 GHRH GNRH1 GNRHR KISS1 TACR3 KISS1R

Disease: Necrosis of pituitary gland (postpartum)
UMLS: C2874189
